# TG(16:1(9Z)/20:0/20:2n6)

Organism: Homo sapiens
Source: Harmonizome dataset HMDB Metabolites of Enzymes
Set type: metabolite
Association: protein-metabolite associations by manual literature curation
Measurement: association by literature curation

Genes (34):
APOA1 PLB1 PNLIPRP1 CEL SLC27A1 CES1 LIPC APOB LIPG MOGAT2 LIPF CPT2 MOGAT3 APOE APOC3 PNPLA3 LPL LIPA P4HB LIPE PNPLA4 DGAT2 MOGAT1 APOA5 CPT1A
PNLIP APOA4 DGAT1 MGLL CD36 CETP PNLIPRP2 MTTP CPT1B

Link: http://www.hmdb.ca/metabolites/HMDB48510
